Gene set: sfn
Organism: Homo sapiens
Source: Harmonizome dataset GeneRIF Biological Term Annotations
Set type: biological term
Association: gene-biological term associations from literature-supported statements describing functions of genes
Measurement: association by literature curation
stratifin.  (NCBI Entrez Gene Database, 2810)

Genes (16):
- MST1R (macrophage stimulating 1 receptor)
- FN1 (fibronectin 1)
- OFD1 (OFD1 centriole and centriolar satellite protein)
- BBS1 (Bardet-Biedl syndrome 1)
- SFN (stratifin)
- TP53 (tumor protein p53)
- ITGB1 (integrin subunit beta 1)
- SP1 (Sp1 transcription factor)
- COL1A1 (collagen type I alpha 1 chain)
- ITGA5 (integrin subunit alpha 5)
- CDH1 (cadherin 1)
- CDKN1A (cyclin dependent kinase inhibitor 1A)
- NFE2L2 (NFE2 like bZIP transcription factor 2)
- REXO2 (RNA exonuclease 2)
- SPARC (secreted protein acidic and cysteine rich)
- BBS4 (Bardet-Biedl syndrome 4)
